Organism: Homo sapiens
Source: ChEA3 tissue library, fibroblast
Content: genes co-expressed with the factor in samples of this tissue

Co-expressed genes (300):
INO80B AMMECR1L TMEM273 RPS4XP3 ZNF536 AP000357.4 UBE2M ANKFN1 C22orf39 INTS3 MUC5B CNOT6 WASF2 RP11-112J1.1 TAF1 CALCB ATG4A FNBP1 RP11-435I10.4 ZC3H8 SAP130 GOLGA8G PLA2G5 TMEM233 CABLES2
A1CF AHCYL1 RP11-34P1.1 MPPE1 FUT2BP C1orf94 CLGN PLA2G10 PCGF2 ALG3 SMARCD3 PLD4 HNRNPUL2 ZNF605 RPL10AP6 PABPC1 TCEAL4 RTF1 RASD2 GPAT3 SRRM2 PAPOLB DND1 CABP7 CCNK
RIMKLA PCBP2 PAQR7 RNF39 NUPR1 KCNJ10 GOT1 POLD4 MBD3 ANP32B BORCS7 CREBBP WBP11 SF3A1 MAMDC4 DDTL LMO4 RPRD2 UBE2Q1 POLR2A HMGB1P8 LARP1 CFD CTDNEP1 RP11-179A10.2
PATL1 WNT7B ATXN2L DROSHA SLC25A23 NTPCR RP11-734E19.1 AGBL5 COX6A1P2 RP11-133K1.1 SPECC1L ENSA ARF3 SOX12 SLC7A5 NPRL3 NMT1 NUP214 HNRNPA0 P2RY11 ZNF503 VLDLR USP3 ATN1 RP11-290O12.1
ENGASE MT1F WNK1 RPL15P2 RPL28 MARK1 KCNJ12 UPF3AP2 GLIS1 CFAP74 FSCN3 GOSR2 RP11-484L7.1 RGS16 HNRNPUL1 RP11-2C24.9 PLEKHG2 DNAAF4 RP11-819M15.2 MRPS25 C1orf159 SRCAP CHAMP1 GPR107 PRRC2C
RP11-324H7.1 ISL1 ZNF592 POM121C SFPQ LCMT2 SLC6A9 KHSRP LUC7L CCN6 MED1 PRDM11 ANO2 YY1 DVL3 RP1-153P14.3 AP000568.2 RP1-66C13.4 ADAM29 MLXIP RAB1B SMARCD1 UBE2I PNRC2P1 FTH1
PITPNA HEBP2 CASKIN1 S100P SESN2 H3-3A NUDT16 PLAGL2 KMT2D ABLIM1 CCDC92 OSBPL6 POLD3 PDE2A UBE2R2 UBE2H ZNF384 ZNF618 RAP1A PABPN1 SNX22 C9orf40 CCL27 SLC18B1 RHCE
MXI1 HNRNPA3 SIN3A MCMDC2 NCALD RNF150 MESP1 FAM231D SMG7 RTN4RL2 RPL22 HNRNPD MAGEA1 VSIR SON HPD BCL9 POM121 SETD5 RP11-111H13.1 MRPS21 FOXD2 ZC3H18 MTARC1 AFF1
PRKAG2 WBP4 EP300 C1orf21 TMEM140 RP3-445O10.1 TPRN YY1AP1 RERE ATP1A1 PHGDH ECEL1 CNNM2 XPO7 NUCLEOLIN WIPF1 FOXP4 ALPI SLC41A1 UBP1 PFAS EIF5AL1 ATP2A2 FBXL7 STK16
LPL TMEM139 SERF2 TAF10 UBAP2L TPT1 BRD4 FBRSL1 RPEL1 SECTM1 RUMY2 CTD-2528L19.3 MED14 MND1 PRSS56 HYPK CPSF7 SF1 TJP1 RP11-130L8.3 RP11-74C1.2 DHFR ALPP USP8 CBX5
SMUG1 TRGV4 NLGN2 RNF24 ERMN DNAJC15 EPB41L1 GMFB WDR82 APP DAG1 COX15 CCDC6 ADM2 PRSS21 IL17RB NOLC1 SETD1B RBPMS PBX2 MEA1 PPP2R5D SMARCC1 RPL37 TARM1
CETN2 EIF2AK1 POGZ RPS27A MIS18A CT83 WDTC1 POLR3E ANP32A ZNF701 JSRP1 FUZ LPP SDHAF2 AC016717.1 WIZ TRGV2 RAB5B PAK2 TAB2 TRIM33 FUT9 MAML1 MKNK2 AGPS-DT

Transcription factor: ZBED3 (zinc finger BED-type containing 3)
